Organism: Homo sapiens
Source: GenCC gene-disease validity submissions

Genes (2):
- BNIP1 (BCL2 interacting protein 1): moderate (autosomal recessive, PanelApp Australia) PMID:31344970 PMID:35266227
- CCN2 (cellular communication network factor 2): limited (autosomal dominant, Ambry Genetics)

Disease: spondyloepimetaphyseal dysplasia
Identifier: MONDO:0100510
